respiratory chain complex I
Mus musculus, Gene Ontology annotations

Respiratory chain complex I is an enzyme of the respiratory chain. It consists of several polypeptide chains and is L-shaped, with a horizontal arm lying in the membrane and a vertical arm that projects into the matrix. The electrons of NADH enter the chain at this complex.

Identifier: GO:0045271
Synonyms: NADH dehydrogenase (ubiquinone) complex; NADH dehydrogenase complex (ubiquinone); NADH-Q oxidoreductase complex
Parent terms: is a NADH dehydrogenase complex; is a respiratory chain complex; is a transmembrane transporter complex
Aspect: cellular component
Evidence codes: IBA biological aspect of ancestor; IDA direct assay; IEA electronic annotation; IMP mutant phenotype; ISO sequence orthology; ISS sequence or structural similarity; TAS traceable author statement

Genes annotated directly (47):
- mt-Nd1 (NADH dehydrogenase 1, mitochondrial): part of, IDA PMID:38575788; IBA; IEA; ISO
- Ndufs4 (NADH:ubiquinone oxidoreductase core subunit S4): part of, IDA PMID:10747996; IDA PMID:18396137; IDA PMID:24154540; IDA PMID:38575788; 3 more
- Ndufb4 (NADH:ubiquinone oxidoreductase subunit B4): part of, IDA PMID:38575788; ISS; IBA; IEA; 1 more
- Ndufb7 (NADH:ubiquinone oxidoreductase subunit B7): part of, IDA PMID:38575788; ISS; IBA; IEA; 1 more
- Ndufb9 (NADH:ubiquinone oxidoreductase subunit B9): part of, IDA PMID:38575788; ISS; IBA; IEA; 1 more
- Ndufa1 (NADH:ubiquinone oxidoreductase subunit A1): part of, IDA PMID:38575788; ISS; IBA; IEA; 1 more
- Ndufb2 (NADH:ubiquinone oxidoreductase subunit B2): part of, IDA PMID:38575788; IEA; ISS; IBA; 1 more
- Ndufa3 (NADH:ubiquinone oxidoreductase subunit A3): part of, IDA PMID:38575788; IEA; ISS; IBA; 1 more
- mt-Nd4 (NADH dehydrogenase 4, mitochondrial): part of, IDA PMID:38575788; IBA; IEA; ISO
- Ndufc1 (NADH:ubiquinone oxidoreductase subunit C1): part of, IDA PMID:38575788; IEA; ISS; IBA; 1 more
- mt-Nd4l (NADH dehydrogenase 4L, mitochondrial): part of, IDA PMID:38575788; IBA; IEA; ISO
- Coxfa4 (cytochrome c oxidase associated subunit FA4): part of, ISO
- Ndufb8 (NADH:ubiquinone oxidoreductase subunit B8): part of, IDA PMID:24154540; IDA PMID:38575788; IBA; IEA; 1 more
- mt-Nd5 (NADH dehydrogenase 5, mitochondrial): part of, IDA PMID:38575788; IBA; IEA; ISO
- Ndufa9 (NADH:ubiquinone oxidoreductase subunit A9): part of, IDA PMID:18396137; IDA PMID:24154540; IDA PMID:31536960; IDA PMID:38575788; 2 more
- Ndufa8 (NADH:ubiquinone oxidoreductase subunit A8): part of, IDA PMID:38575788; ISS; IBA; IEA; 1 more
- Ndufab1 (NADH:ubiquinone oxidoreductase subunit AB1): part of, IDA PMID:38575788; ISS; IBA; IEA; 1 more
- Ndufv3 (NADH:ubiquinone oxidoreductase core subunit V3): part of, IDA PMID:38575788; IEA; ISS; IBA; 1 more
- Ndufv2 (NADH:ubiquinone oxidoreductase core subunit V2): part of, IDA PMID:29915388; IDA PMID:38575788; IBA; IEA; 1 more
- Ndufs6 (NADH:ubiquinone oxidoreductase core subunit S6): part of, IDA PMID:23320803; IDA PMID:38575788; ISS; IBA; 2 more
- Ndufa10 (NADH:ubiquinone oxidoreductase subunit A10): part of, IDA PMID:38575788; ISS; IBA; IEA; 1 more
- Ndufb11b (NADH:ubiquinone oxidoreductase subunit B11B): part of, ISO
- mt-Nd3 (NADH dehydrogenase 3, mitochondrial): part of, IDA PMID:38575788; IBA; IEA; ISO
- Ndufa12 (NADH:ubiquinone oxidoreductase subunit A12): part of, IDA PMID:38575788; IEA; ISS; IBA; 1 more
- Ndufa5 (NADH:ubiquinone oxidoreductase subunit A5): part of, IMP PMID:24154540; IDA PMID:38575788; ISS; IBA; 2 more
- Ndufb10 (NADH:ubiquinone oxidoreductase subunit B10): part of, IDA PMID:38575788; ISS; IBA; IEA; 1 more
- mt-Nd6 (NADH dehydrogenase 6, mitochondrial): part of, IDA PMID:38575788; IEA; ISO
- Ndufa2 (NADH:ubiquinone oxidoreductase subunit A2): part of, TAS PMID:10318868; IDA PMID:38575788; ISS; IBA; 2 more
- Ndufb6 (NADH:ubiquinone oxidoreductase subunit B6): part of, IDA PMID:18396137; IDA PMID:38575788; ISS; IBA; 2 more
- Ndufaf2 (NADH:ubiquinone oxidoreductase complex assembly factor 2): part of, IEA
- Ndufs3 (NADH:ubiquinone oxidoreductase core subunit S3): part of, IDA PMID:18396137; IDA PMID:24154540; IDA PMID:31536960; IDA PMID:38575788; 4 more
- Ndufa7 (NADH:ubiquinone oxidoreductase subunit A7): part of, IDA PMID:38575788; ISS; IBA; ISO
- Ndufa11 (NADH:ubiquinone oxidoreductase subunit A11): part of, IEA; ISS; IBA; ISO
- Ndufb1 (NADH:ubiquinone oxidoreductase subunit B1): part of, IDA PMID:38575788; ISS; IBA; IEA; 1 more
- Ndufa13 (NADH:ubiquinone oxidoreductase subunit A13): part of, IDA PMID:38575788; ISS; IBA; IEA; 1 more
- Ndufs8 (NADH:ubiquinone oxidoreductase core subunit S8): part of, IDA PMID:31536960; IDA PMID:38575788; IBA; IEA; 1 more
- Ndufa6 (NADH:ubiquinone oxidoreductase subunit A6): part of, IDA PMID:38575788; IEA; ISS; IBA; 1 more
- Ndufv1 (NADH:ubiquinone oxidoreductase core subunit V1): part of, IDA PMID:29915388; IDA PMID:31536960; IDA PMID:38575788; IBA; 2 more
- Ndufc2 (NADH:ubiquinone oxidoreductase subunit C2): part of, IDA PMID:38575788; ISS; IBA; IEA; 1 more
- Ndufs1 (NADH:ubiquinone oxidoreductase core subunit S1): part of, IDA PMID:38575788; ISS; IBA; IEA; 1 more
- Ndufb11 (NADH:ubiquinone oxidoreductase subunit B11): part of, IDA PMID:38575788; ISS; IBA; ISO
- Ndufb3 (NADH:ubiquinone oxidoreductase subunit B3): part of, IDA PMID:38575788; ISS; IBA; IEA; 1 more
- Ndufs2 (NADH:ubiquinone oxidoreductase core subunit S2): part of, IDA PMID:38575788; ISS; IBA; ISO; 1 more
- Ndufs7 (NADH:ubiquinone oxidoreductase core subunit S7): part of, IDA PMID:38575788; ISS; IBA; IEA; 1 more
- Ndufs5 (NADH:ubiquinone oxidoreductase core subunit S5): part of, IDA PMID:38575788; ISS; IBA; IEA; 1 more
- Ndufb5 (NADH:ubiquinone oxidoreductase subunit B5): part of, IDA PMID:38575788; ISS; IBA; IEA; 1 more
- mt-Nd2 (NADH dehydrogenase 2, mitochondrial): part of, IDA PMID:38575788; IBA; IEA; ISO
